HP_STEREOTYPICAL_HAND_WRINGING
Homo sapiens, MSigDB 2026.2.Hs, Human Phenotype Ontology

Stereotypical hand wringing. Habitual clasping and wringing of the hands in the middle of the body, similar to a hand-washing movement. [PMID:28838622]

Exact source: HP:0012171

Members (34):
- AP1S2 (adaptor related protein complex 1 subunit sigma 2)
- CACNA1B (calcium voltage-gated channel subunit alpha1 B)
- CASK (calcium/calmodulin dependent serine protein kinase)
- CDKL5 (cyclin dependent kinase like 5)
- CELF2 (CUGBP Elav-like family member 2)
- CHD8 (chromodomain helicase DNA binding protein 8)
- CNTNAP2 (contactin associated protein 2)
- DHX30 (DExH-box helicase 30)
- DYRK1A (dual specificity tyrosine phosphorylation regulated kinase 1A)
- GABBR2 (gamma-aminobutyric acid type B receptor subunit 2)
- GNAI1 (G protein subunit alpha i1)
- GRIA2 (glutamate ionotropic receptor AMPA type subunit 2)
- GRIN1 (glutamate ionotropic receptor NMDA type subunit 1)
- GRIN2A (glutamate ionotropic receptor NMDA type subunit 2A)
- H4C5 (H4 clustered histone 5)
- HDAC4 (histone deacetylase 4)
- HIVEP2 (HIVEP zinc finger 2)
- IQSEC2 (IQ motif and Sec7 domain ArfGEF 2)
- JKAMP (JNK1/MAPK8 associated membrane protein)
- KCNB1 (potassium voltage-gated channel subfamily B member 1)
- KICS2 (KICSTOR subunit 2)
- LARP7 (La ribonucleoprotein 7, transcriptional regulator)
- LMNB1 (lamin B1)
- MECP2 (methyl-CpG binding protein 2)
- MGAT2 (alpha-1,6-mannosyl-glycoprotein 2-beta-N-acetylglucosaminyltransferase)
- NACC1 (nucleus accumbens associated 1)
- NEXMIF (neurite extension and migration factor)
- NTNG1 (netrin G1)
- PUM1 (pumilio RNA binding family member 1)
- SATB1 (SATB homeobox 1)
- SMC1A (structural maintenance of chromosomes 1A)
- VAMP2 (vesicle associated membrane protein 2)
- WDR83OS (WD repeat domain 83 opposite strand)
- ZBTB18 (zinc finger and BTB domain containing 18)
